Disease: Stenosis of ureter
Species: Homo sapiens
Database: DisGeNET, all sources
UMLS: C0521618
Class: Anatomical Abnormality

Score 0.1 to 0.3 (10):
CDH11, CTLA4, FLNA, HLA-DPA1, HLA-DPB1, PRTN3, MAP3K7, SETBP1, PTPN22, PIGT
